transmembrane receptor protein kinase activity
Homo sapiens, Harmonizome dataset GO Molecular Function Annotations 2025

Combining with a signal and transmitting the signal from one side of the membrane to the other to initiate a change in cell activity by catalysis of the reaction: a protein + ATP = a phosphoprotein + ADP. (Gene Ontology, GO_0019199)

Link: http://amigo.geneontology.org/amigo/term/GO:0019199
Set type: molecular function
Association: gene-molecular function associations from curated gene annotations
Measurement: association by literature curation

Genes (38):
- FLT4 (fms related receptor tyrosine kinase 4)
- INSRR (insulin receptor related receptor)
- TIE1 (tyrosine kinase with immunoglobulin like and EGF like domains 1)
- BMPR1A (bone morphogenetic protein receptor type 1A)
- ACVR1B (activin A receptor type 1B)
- EGFR (epidermal growth factor receptor)
- FLT1 (fms related receptor tyrosine kinase 1)
- DDR2 (discoidin domain receptor tyrosine kinase 2)
- KDR (kinase insert domain receptor)
- MST1R (macrophage stimulating 1 receptor)
- RYK (receptor like tyrosine kinase)
- TEK (TEK receptor tyrosine kinase)
- ACVR1 (activin A receptor type 1)
- ROS1 (ROS proto-oncogene 1, receptor tyrosine kinase)
- AXL (AXL receptor tyrosine kinase)
- FLT3 (fms related receptor tyrosine kinase 3)
- ERBB2 (erb-b2 receptor tyrosine kinase 2)
- RORA (RAR related orphan receptor A)
- KIT (KIT proto-oncogene, receptor tyrosine kinase)
- EPHB4 (EPH receptor B4)
- MERTK (MER proto-oncogene, tyrosine kinase)
- EPHA2 (EPH receptor A2)
- NTRK1 (neurotrophic receptor tyrosine kinase 1)
- LTK (leukocyte receptor tyrosine kinase)
- TGFBR1 (transforming growth factor beta receptor 1)
- NTRK3 (neurotrophic receptor tyrosine kinase 3)
- TYRO3 (TYRO3 protein tyrosine kinase)
- DDR1 (discoidin domain receptor tyrosine kinase 1)
- BMPR1B (bone morphogenetic protein receptor type 1B)
- RET (ret proto-oncogene)
- ERBB4 (erb-b2 receptor tyrosine kinase 4)
- TGFBR2 (transforming growth factor beta receptor 2)
- EPHA1 (EPH receptor A1)
- MUSK (muscle associated receptor tyrosine kinase)
- PDGFRA (platelet derived growth factor receptor alpha)
- ACVR2A (activin A receptor type 2A)
- ACVRL1 (activin A receptor like type 1)
- ALK (ALK receptor tyrosine kinase)
